RBM42
Homo sapiens, miEAA, miRTarBase mature

microRNAs (4):
- hsa-miR-484
- hsa-miR-155-5p
- hsa-miR-1301-3p
- hsa-miR-1-3p
